Organism: Mus musculus
Source: Gene Ontology annotations
Aspect: biological process
Further genes annotated only to more specific terms: 309
Evidence codes: IMP mutant phenotype; ISO sequence orthology

Genes annotated directly (2):
- Dbh (dopamine beta hydroxylase): acts upstream of or within, IMP PMID:10051631
- Il23r (interleukin 23 receptor): acts upstream of or within, ISO PMID:12023369

GO term: leukocyte mediated immunity
Any process involved in the carrying out of an immune response by a leukocyte.
Identifier: GO:0002443
Synonyms: immune cell effector process; immune cell mediated immunity; leucocyte immune effector process; leucocyte mediated immunity; leukocyte immune effector process
Parent terms: is a immune effector process
Child terms with annotated genes: leukocyte mediated cytotoxicity (73); myeloid leukocyte mediated immunity (68); lymphocyte mediated immunity (258)
